Organism: Mus musculus
Source: Enrichr library MGI Mammalian Phenotype 2017
Set type: genes associated with a phenotype

Genes (10):
- Csn1s1 (casein alpha s1)
- Erbb3 (erb-b2 receptor tyrosine kinase 3)
- Gpat4 (glycerol-3-phosphate acyltransferase 4)
- Mfge8 (milk fat globule EGF and factor V/VIII domain containing)
- Neurl1a (neuralized E3 ubiquitin protein ligase 1A)
- Sirt1 (sirtuin 1)
- Skil (SKI-like proto-oncogene)
- Slc30a4 (solute carrier family 30 (zinc transporter), member 4)
- Stat5b (signal transducer and activator of transcription 5B)
- Xiap (X-linked inhibitor of apoptosis)

Gene list: MP:0013716 hypolactation
